# purinergic nucleotide receptor signaling pathway

Organism: Macaca mulatta
Source: Gene Ontology annotations
Aspect: biological process
Evidence codes: IEA electronic annotation

The series of molecular signals initiated by an extracellular purine nucleotide binding to its receptor, and ending with the regulation of a downstream cellular process, e.g. transcription.

Genes annotated directly: involved in, IEA (8):
- ANO6 (anoctamin 6)
- P2RX1 (purinergic receptor P2X 1)
- P2RX2 (purinergic receptor P2X 2)
- P2RX3 (purinergic receptor P2X 3)
- P2RX4 (purinergic receptor P2X 4)
- P2RX5 (purinergic receptor P2X 5)
- P2RX6 (purinergic receptor P2X 6)
- P2RX7 (purinergic receptor P2X 7)

Further genes annotated to more specific terms (20):
PPAN, ADORA1, ADORA3, P2RY6, P2RY2, ADORA2B, GPR87, GNAI2, GPR88, P2RY13, P2RY12, ADORA2A, P2RY4, GPR34, P2RY8, P2RY14, PTAFR, TMIGD3, P2RY1, GPR171

Identifier: GO:0035590
Synonyms: purinergic nucleotide receptor signalling pathway
Parent terms: is a cell surface receptor signaling pathway
Child terms with annotated genes: G protein-coupled purinergic receptor signaling pathway (7); G protein-coupled purinergic nucleotide receptor signaling pathway (13)
